Top 500 upregulated genes in human nasal epithelial cells with SARS-CoV-2 infection (Wild Type, 24 hpi) from GEO GSE162131
Homo sapiens, Enrichr library COVID-19 Related Gene Sets 2021

Study: GSE162131
Set type: gene sets from coronavirus studies: infection signatures, host interactors and screen hits
Resource: https://maayanlab.cloud/covid19/

Genes (396):
CDC20, CMYA5, CENPA, CMPK2, CHAC2, TCIRG1, GAS7, HR, SPRR1A, AQP7, GEN1, MAT2A, GINS1, RRAD, MX2, LRCH4, GINS4, FBXO5, TRIM17, MVD, MRC2, CROCC2, BUB1B, SLC12A2, TFF1,
AFAP1L2, HMGCR, PYCARD, WDHD1, LMNB1, OAS2, EVL, PCSK9, CAMP, AHDC1, BRIP1, SRSF2, ELOVL6, TYMP, SAPCD2, CFH, FANCA, FSCN1, CALML3, PLEKHA6, PYCR3, KPNA2, MYBPC3, DSCC1, THEM5,
MUC1, ERCC6L, PKMYT1, GMPPB, GTSE1, PLK1, FIGNL1, NRM, MTSS1, KIF4A, ARHGEF39, CHEK1, IER3, HASPIN, NOTCH3, GINS2, SPTSSB, TEDC2, CHTF18, AURKA, DLGAP5, DCAF15, ARHGEF16, CAVIN3, BRCA2,
SREBF1, ECM1, FBXO43, TROAP, ALPK3, PGP, RANGAP1, RSAD2, CDC25B, PNPLA3, LMF2, RAVER1, TRIM47, GSN, TRIM7, PBK, NMU, DEPDC1B, BRCA1, KIF11, CD109, SHCBP1, RAI1, RRM1, IGFBP6,
FEN1, GPT, PSRC1, ITGA11, ZCCHC24, CCNB1, KIF20B, FANCD2, DTL, SYT5, FMNL3, NRARP, LIPG, CDCA8, MCM6, KNL1, ETV4, PCDH19, GMNN, OASL, FDPS, CKAP2, HMGCS1, ZMIZ2, CCNE2,
SLC13A5, PRRC2A, MYBL2, PPP1R10, WNK2, RAD51AP1, PNKP, CDKN3, PRR11, FBXW12, ARHGAP11A, FAM222A, XRCC3, ZBP1, TICRR, ATAD5, TP53AIP1, CAPN8, TPM2, CEP131, CLDN19, MLLT11, NUF2, ESPN, NDC80,
FADS1, BEGAIN, CENPE, ETV5, MICAL2, CDCA3, SMC4, PTMS, E2F1, KIF20A, ZWINT, SUV39H2, PLA2G3, CDC6, OIP5, INCENP, AQP5, TMPO, SLC33A2, CKAP2L, ELN, ERF, TIMELESS, CXCL10, WDR27,
ZMIZ1, ANKRD13D, PASK, RECQL4, CCDC142, OAS3, IQGAP3, ANLN, UBE2C, BIRC5, FHOD1, CDCA2, RACGAP1, ASPG, PIMREG, TBX6, CCDC9B, CCNB2, SETD1A, OR10AD1, NOL6, SPDEF, ISG15, HEATR9, NCAPH2,
PLAT, TK1, ERN2, STRA6, TEX52, AUNIP, MFSD2A, PARPBP, XRCC2, SCD, LGSN, CCDC178, PTTG1, VCAN, KIF15, SPC24, RBL1, SERPINB11, GPR151, KNTC1, KRT4, SMTN, CDK2, ACAT2, INSIG1,
CLSPN, EPSTI1, GAS2L3, PLEKHG5, DHCR7, ITPKA, EHBP1L1, PRODH, TTF2, EXO1, NCAPD2, MND1, TMEM63A, DEPDC1, STK31, TUBG2, SMC2, HMMR, SLC35D1, CCNF, FBLN7, CD52, PCSK7, RBBP8NL, TMEM234,
KIF18B, FDFT1, DNMT1, DIAPH3, NCAPG2, SCHIP1, PHLDB2, TACC3, POLG, SKA1, ANKRD18B, LMNB2, IDI1, NGEF, PCNX3, PHLDA2, WDR76, FOXM1, SLC17A9, SETD1B, HJURP, NACAD, PIF1, MCM10, NDOR1,
CIT, PDLIM7, ERLN, SQLE, HYAL1, BCL9L, SPRY4, NLRP1, JUNB, CENPF, MCM5, CCDC88A, KIF14, ZNF367, SORBS3, KLC1, WDR24, KIF23, HDC, RUMY3, ATP12A, PLB1, NDUFA7, MYEOV, SGO1,
RRM2, ATAD2, MAP3K6, HNRNPA2B1, CIC, TUBB, PHF19, ASPM, CCNA2, PLA2G4F, STARD4, ETV1, GAB3, TOP2A, KCNK5, MED25, IRF7, ABCB8, FASN, ADGRG3, MKI67, RBM20, NUSAP1, CRYBG2, MXD3,
EGR1, DNHD1, HDAC7, MED15, TNS4, SYT8, TCF7, ZFP36, ORC1, CAPN15, GAS2L1, MSMO1, LGALS7, LDLR, TTK, NCAPG, CRIP2, UBALD1, TPX2, MCM4, MVK, PADI1, IFIT1, ESCO2, WDR90,
ANKRD36C, FADS2, DPYSL2, LSS, IFIT3, FGFBP1, CHAF1A, SPAG5, UHRF1, CCDC14, FBXL6, TMEM97, JAG1, IFI44L, GYS1, CCNA1, TONSL, INF2, CEP55, NUDT22, CROCC, CDC45, KIFC1, ESPL1, GJB1,
MCM2, KIF22, UBE2S, NCAPH, AURKB, DHX35, SACK1D, KIF2C, FTO, SPC25, MIS18BP1, SRSF4, FAM227A, MCM3, HEYL, IRF3, STIM2, PRR33, MEGF6, IGSF9, NACC1
